NCI-H2461
Homo sapiens, Harmonizome dataset Klijn et al., Nat. Biotechnol., 2015 Cell Line Gene CNV Profiles

cell line derived from lung (Klijn et al., Nat. Biotechnol., 2015)

Set type: cell line
Association: gene-cell line associations by copy number variation of gene across cell lines
Measurement: copy number variation by microarray

High copy number (624):
MINAR2, SCRN1, PDE1C, WIPF3, RSPH10B2, CCZ1B, MRPL32, PSMA2, C7orf25, SCIN, HDAC9, TNS3, ARL4A, FKBP14, INHBA, PPP1R17, AGMO, INHBA-AS1, MACC1, MACC1-AS1, LOC100506098, SEPTIN7P2, ADCY1, ITGB8, LOC100506236,
MEOX2, ITPRID1, CPVL, VWDE, OGDH, TMED4, DDX56, HECW1-IT1, CREB5, LOC100131257, MIR3683, BMPER, BLVRA, MIR3943, TMEM106B, HECW1, IGFBP3, JAZF1-AS1, IGFBP1, LOC401317, PLEKHA8, VPS41, MIR148A, LOC100506497, TRIL,
FLJ20712, PKD1L1, SUGCT, HUS1, SEPTIN7, PALS2, COA1, JAZF1, NPSR1, RAMP3, OSBPL3, HOTAIRM1, PKD1L1-AS1, HOXA1, SP8, LOC100506725, VWC2, POU6F2, NPY, NPSR1-AS1, LINC00525, TMTC3, CFAP144P1, SNORA9, SNHG15,
CCM2, STK17A, ZC3H11D, SUN3, MIR4657, PURB, CEP290, DNAH11, RLIG1, LINC00265, LSM5, MYO1G, HIBADH, LOC100506895, RALA, ABCB5, LOC100130673, C7orf57, UPP1, HERPUD2, ZMIZ2, GSDME, PPIA, SNORA5B, SNORA5C,
SNORA5A, H2AZ2, AVL9, FASTKD4, LOC100128364, BBS9, RPL23P8, YAE1, TBX20, DPY19L1P1, SPMIP4, LOC646999, DPY19L2P1, POU6F2-AS1, ZNRF2P1, MIR550B2, MIR550A2, CYCS, DPY19L1, NACAD, MIR548N, LINC00997, COXFA4, NPVF, PP13004,
TAX1BP1, MPLKIP, NT5C3A, RP9, LOC646762, ZNRF2P2, DPY19L2P3, FKBP9, THSD7A, MIR550A3, MKRN9P, CDK13, SPMIP7, RAPGEF5, EPDR1, RP9P, KBTBD2, NME8, ZPBP, GPR141, SFRP4, ABCA13, LOC401324, SKAP2, LOC541472,
IL6, LOC100505938, PSPH, SUMF2, SNORA15, PHKG1, CCT6A, NIPSNAP2, CHCHD2, CDCA7L, NUPR2, POM121L12, PHF14, CDC14C, MRPS17, ZNF713, ICA1, C1GALT1, LOC100506178, ETV1, IGF2BP3, SP4, KLHL7, NUP42, GPNMB,
MALSU1, SEPTIN14, MIR1302-6, KLHL7-DT, PER3P1, CRPPA, MIR1183, FKBP9P1, ANKMY2, LOC100505921, PRPS1L1, DGKB, RPS2P32, TRA2A, SNORD93, CRPPA-AS1, HPVC1, AHR, TOMM7, BZW2, HYCC1, MIOS, SOSTDC1, PMS2CL, SNX13,
LRRC72, LINC01446, FAM221A, UMAD1, CLK2P1, CCDC126, RPA3, GLCCI1, POLR1F, MIR3146, SEC61G, AMPH, TMEM196, AGR3, STK31, MAD1L1, VSTM2A-OT1, HOXA2, LOC100128374, VSTM2A, MIR4655, ELFN1, SDK1, INTS1, SNX8,
NUDT1, FOXK1, MRM2, EEPD1, PSMG3, TMEM184A, MAFK, PSMG3-AS1, LOC100128653, MGAT4C, TFAMP1, EIF3B, R3HCC1, AP5Z1, LOC401296, GLI3, MICALL2, COL28A1, LOC100507156, LOXL2, NPC1L1, CHMP7, MIR4656, KCTD9, CDCA2,
RADIL, GNRH1, UNCX, NFE2L3, MMD2, NKX2-6, IQCE, WIPI2, ENTPD4, LOC100505811, STC1, CUX2, PAPOLB, MIR3147, NKX3-1, SLC25A37, RNF216P1, CHN2, GHRHR, SH2B3, RASA1, LOC649352, ZNF890P, FAM66A, RBAKDN,
GNA12, DEFB109A, FAM90A25P, FAM86B2, LOC100506990, AMZ1, CCNH, MINDY4, PHETA1, INMT-MINDY4, RBAK-RBAKDN, TRMT9B, DEFB130A, RBAK, LOC729732, ATXN2, KERA, LUM, DCN, FAM90A2P, FAM85A, FAM86B1, SLC29A4, EPYC, USP17L2,
USP17L7, LOC392196, AQP1, DLC1, ZNF716, BRAP, LOC401357, TNRC18, CHST12, CCER1, LINC00615, ACAD10, GIT2, HOXA7, HOXA-AS3, SEC24A, LOC100130849, MIR4649, AEBP1, LONRF1, HOXA6, POLD2, GCK, HOXA5, INMT,
MIR4280, PGAM2, POLM, LOC100287294, MIR3926-1, MIR3926-2, KITLG, DBNL, ANKRD13A, CARD11, C12orf76, LOC100508329, HOXA9, VHRT, HOXA10-HOXA9, CAMLG, IFT81, ALDH2, TCHP, COMMD10, C5orf24, PPTC7, MYL7, DDX46, GRB10,
ZNF479, MIR4283-1, PPP1CC, TCTN1, HOXA11-AS, MIR196B, HOXA10-AS, HOXA11, HOXA10, DKFZp434L192, HOXA13, HOTTIP, DAGLB, CRHR2, TTYH3, FBXL18, ATP2A2, LOC340357, HVCN1, RAD9B, LOC100653233, MYL2, FAM81B, SKIC3, HOXA4,
GUSBP10, LOC100505878, TXNDC15, WSCD2, ANKS1B, ANAPC7, PTPN11, RAC1, ARSK, VPS29, GPN3, FAM216A, ARPC3, GLTP, LOC650226, URGCP, URGCP-MRPS24, MIR589, FSCN1, RFESD, RNF216, MAPKAPK5-AS1, EVX1, LOC100129484, HOXA-AS2,
SAR1B, RNF216-IT1, PCBD2, YKT6, C8orf48, CCDC63, LIX1, HECTD4, LNPEP, NUDCD3, RPL6, SPATA9, LOC100289196, GPR150, BRAT1, HOXA3, MIR1827, MIR4461, MYO1H, TICAM2, TMED7-TICAM2, ACTR6, TPCN1, RITA1, DRC10,
UBE2D4, RIOK2, SLC8B1, GARS1, RASA4CP, LINC00957, SPDYE1, LOC100288712, POLR2J4, STEAP1B, USP42, TMED7, ACTB, TRAFD1, DEPDC4, KCTD10, UBE3B, CBX3, HNRNPA2B1, SDS, PLBD2, NAA25, GOLGA2P5, DDC-AS1, LFNG,
RMST, MIR1251, MRPS24, MIR4648, TMPO, SCYL2, MIR135A2, DDX54, CFAP73, FOXN4, ALX1, MAPKAPK5, SLC25A3, CDO1, ATG12, COBL, SNORA53, CAMK2B, SYT1, GNAQ, ACACB, MIR3657, MIR550B1, MIR550A1, ZNRF2,
ELMO1, BLTP3B, NTS, DKFZP586I1420, EIF2AK1, ERAP2, DDC, TBX5-AS1, TMEM116, LOC401320, ERP29, MTURN, FEM1C, EEA1, NR1H4, GAS2L3, TMPO-AS1, ARL14EPL, MIR583, AP3S1, NME5, PCSK1, ELL2, RASSF9, LHX5,
SDSL, LOC643770, CYTH3, SHC3, BRD8, SECISBP2, MIR4303, MIR4495, RNU6-36P, CFAP263, FICD, LINC01554, ADAM1A, KIFC3, RHOBTB3, IKBIP, LINC01176, MMAB, MVK, ABTB3, PRSS54, ATP2B1-AS1, ADCYAP1R1, KATNB1, MIR3153,
CKS2, AIMP2, KIF20A, MIR4497, CAST, TRPV4, LOC728739, CCDC112, PLEKHG7, RFX4, LINC02902, KDELR2, NOD1, GARIN6, USP30, USP30-AS1, SART3, ATP2B1, SSH1, TMEM119, LOC100505978, ISCU, CORO1C, ALKBH2, APAF1,
MIR619, LOC388282, CSNK2A2, PAWR, POLR3B, BTG1, DAO, LOC100287944, CFAP20, PGGT1B, CDK17, MIR4496, SLC9A7P1, GGCT, CDC23, SLC17A8, TBX5, TCP11L2, SELPLG, ADGRG5, ZNF815P, ERAP1, S1PR3, WNT8A, CCDC102A,
FGD6, UNG, CCL22, PMCH, CCL17, NEUROD6, CNGB1, IL9, PMS2, PSAT1, RSPH10B, CCZ1, GLRX, RPH3A, OAS1, POC1B, NR2C1, PWP1, LOC100130172, PRDM4, CAVIN4, PARPBP, LOC728084, CEP78, CX3CL1,
ADGRG3, DOK4, CES5A, TMEFF1, COQ9, POLR2C, CIAPIN1, OCM, FIGNL1, MSANTD3-TMEFF1, LINC01619, SLC25A48, NUP37, DRC7, LVRN, MSANTD3, FOXB2, CDC25C, GFRA3, GNAO1-AS1, SYCP3, RIC8B, CTSL, JADE2

Low copy number (935):
MIR2053, EFHD2, CTRC, CELA2A, CELA2B, CASP9, NF2, MIR606, LOC100288637, CSMD3, OLIG2, FHAD1, DPF3, OLIG1, DDX11, DDX11-AS1, SLC37A1, ARHGAP11B, TFF1, ITSN1, LINC00649, LOC400863, DNAJC16, TSPAN11, ATP5PO,
PDXK, LINC00160, CLIC6, ABCG1, TMPRSS3, MX2, LOC100509445, LOC400867, CLDN14, SERPINA3, LINC00111, LOC100506499, PRDM15, UBASH3A, LINC01599, TTTY2, TTTY1, TTTY8, TTTY7B, TTTY21, HUNK, OVOS2P, LINC01588, LINC00479, LINC00112,
B3GALT5, TTTY22, LINC01426, MRPS6, MX1, AREL1, RIPK4, RSPH1, LINC00310, EVA1C, TGFB3, ALG10, TSPEAR, ADCK1, SMOC1, COL18A1-AS1, DLK1, TMPRSS2, RABGGTA, PRMT8, KCNE1, CRYAA, LOC100288336, SLC5A3, LINC00322,
PTTG1IP, CCND2, SMIM11, KCNE2, B3GALT5-AS1, RBMY1A3P, TSPY8, TSPY1, TSPY4, TSPY3, FAM197Y2, FAM197Y1, FAM197Y5, FAM197Y8, TSPY10, FAM197Y3, FAM197Y6, FAM197Y4, TTTY20, RBMY3AP, FAM197Y7, C2CD2, KRTAP10-3, KRTAP10-4, CHAF1B,
CRACR2A, IFNAR2, KRTAP10-12, LINC00323, CBS, TGM1, LOC100129223, WDR1, ESRRB, LOC100128816, BACE2, ANO2, CACNA2D4, LINC00941, RNF31, URB1, DCAF4, LRTM2, SNORA80A, URB1-DT, ETS2, SERPINA4, KRTAP10-5, IPO4, ANGEL1,
IFNAR1, KRTAP12-1, LOC388820, SERPINA5, GALNT16, UBE2G2, SIM2, RPS6KL1, IL10RB, IL10RB-DT, NEDD8, NEDD8-MDP1, FLJ41733, MIDEAS, SUMO3, CHMP4A, TSSK4, MDP1, TM9SF1, IRF9, LINC00942, PCP4, GMPR2, TINF2, PEX5,
MIR4505, PSME2, LOC100506476, FBLN5, LINC00114, REC8, IFNGR2, TRPM2, LINC00523, ITFG2, FKBP4, NRIP2, PLEKHH1, EMC9, LOC283440, NTF3, U2AF1, SLC8A3, IGSF5, MIR770, PIGH, H3-5, DLST, TMEM229B, ZFYVE1,
MEG3, TTC7B, C14orf132, SLX9, KRTAP12-2, LOC100505727, LRRC3, RCAN1, LOC100507560, FITM1, PSME1, MRAP, BICD1, SYNE3, PNMA1, TUNAR, DOP1B, KRTAP10-7, CCDC177, KCNK10, KRTAP10-9, DCAF11, KRTAP12-3, BCL11B, KRTAP10-6,
LOC150051, LOC100506446, KRTAP10-2, KRTAP10-1, PLEKHD1, KRTAP10-10, PKP2, LINC01547, ITGB2-AS1, PROX2, LRRC3-DT, VASH1, LOC100506999, ITGB2, KRTAP10-8, TSPEAR-AS2, MIR5694, CBLN3, LINC00940, RESF1, PLEK2, PGF, KCNA5, YARS2, DNM1L,
LINC00642, BCR, TIAM1, PCK2, SERPINA13P, KRTAP12-4, MIR2392, CPNE6, NRL, LINC00640, RRP1B, EPCIP, PLAC4, KRTAP10-11, SUSD6, DENND5B-AS1, TMEM253, AMN1, COL18A1, ZBTB21, CAPRIN2, CFAP298, NID2, ADARB1, HLCS,
GART, SSR4P1, GATD3, ETFBKMT, SINHCAF, FLJ13224, MIR3197, VIPAS39, RTRAF, CFAP410, FBXW4P1, ZNF219, TCL6, FGD4, GPATCH2L, PKNOX1, MIR337, MIR665, MIR493, MIR433, MIR431, RTL1, MIR127, MIR136, MIR432,
DNAJC28, ACOT4, ACOT2, ACOT1, CRYZL1, FAM3B, GSTZ1, NDUFV3, MIS18A, CARMIL3, TMED8, NOXRED1, SAMD15, LOC100288160, SNORD112, EPCIP-AS1, MIR5692B, SYT10, KHNYN, SH3BGR, LOC100506498, ERG28, SON, PWP2, TRAPPC10,
TTLL5, LOC100506290, B4GALT1, SERPINA2, PSMG1, CHRNA9, RDH12, AHSA1, TCP10L, RGS6, DONSON, MEG8, TMED10, HEATR4, RUNX1, GNG2, LINC00313, IPO8, TFF3, MIR342, MIR151B, ARHGEF39, CCDC107, SIT1, RMRP,
LINC00159, FCF1, DENND5B, TMEM50B, DIO3OS, RAB36, CBR3-AS1, NEK9, DSCR8, KCNA6, PTGR2, PDE9A, YLPM1, DSCR10, HSF2BP, ARG2, VTI1B, RDH11, MIR1247, DIO3, FTCD, LOC100289511, SRSF5, SYNJ1, ETV6,
CBR3, TIMP4, TRIM9, LOC100128531, ACOT6, ISM2, OR10G3, SLC22A17, SLC10A1, ZFYVE26, SERPINA1, TFF2, VCPKMT, CHGA, LOC100506358, DEGS2, MIR3138, MIR4798, RNASE2, DSCR4, KCNJ15, ZC2HC1C, MIF-AS1, GLRX5, SCARNA13,
SNHG10, TTTY13, EVL, DDX24, LINC00319, MIF, FRMD6-AS2, DSCAM, SLC39A2, SETD3, DHRS2, PAXBP1-AS1, PICSAR, CHURC1, PAXBP1, DHRS4L1, CACNA1C-AS1, CD72, LOC100506700, SIK1, LOC100133286, ERG, DNMT3L, YY1, RIPPLY3,
MIR802, DYNC1H1, LOC100507513, FBXO34, SPATC1L, COL6A2, RFTN1, LINC03122, SETD4, METTL17, ALKBH1, DNAL4, ATG14, LOC100652871, GSTT2B, LINC00520, SNORA11B, SLC2A11, CBR1, TTC9, NPTXR, PFKL, SYN2, DGLUCY, GET1,
DDTL, CHCHD10, C22orf15, MMP11, VPREB3, RPL13AP3, RIOX1, ZNF410, RUNX1-IT1, GRIP2, ZNF70, GPX2, AP1B1P1, RAB15, LOC100133207, EXD2, CCDC77, ACYP1, DCP1B, LINC00163, BCL2L2, PPP1R3E, PABPN1, BCL2L2-PABPN1, PRORP,
SMCO2, SDR39U1, RGL4, SGSM1, KLHL42, CCNK, HOMEZ, ICOSLG, AIRE, SLC5A1, HMGN1, MIR4507, SYN3, BRWD1-AS1, COQ6, FAM161B, LOC100652972, GUSBP11, LOC283588, LOC100507424, ABHD12B, NUMB, LCA5L, SMARCB1, LINC00596,
TCL1B, DYRK1A, LSS, COL6A1, HSP90AA1, CHURC1-FNTB, CALM1, SLC2A9, SLC25A29, OR13J1, NRDE2, EIF2B2, SUPT16H, FOXJ2, ADIPOR2, BCL2L14, WARS1, PYGL, PIGP, MLH3, VPS26C, C22orf42, SLIRP-OT1, DHRS4-AS1, SALL2,
MIR3649, ENTPD5, DDT, RFPL1S, RFPL1, PAPLN, SLC25A47, DSCR9, LOC100506403, TTC3, RAD51B, CRYBB2, CGRRF1, FAM114A1, MIR345, MCM3AP-AS1, MCM3AP, AP1B1, RPGRIP1, PCNT, REP15, SERPINA6, SNORD8, SNORD9, PARP2,
DERL3, PPFIBP1, LOC100509780, CCDC149, KCNA1, MORC3, SERPINA11, C21orf58, TNFAIP2, S100B, SUN2, LIN7C, LOC100506578, SOD1, TIMP3, SLIRP, RNASE3, SNW1, RNASE2CP, BBOF1, GZMB, GALNT8, DHRS4, PIGO, PRMT2,
GTPBP1, IFI27, MIR4760, STOML2, RSPH14, DPH3, CDKN3, GZMH, SDC4P, IFI27L2, GMFB, CMA1, WDR20, METTL3, DNAL1, CNIH1, PSEN1, LOC100130815, YBEY, LINC00605, CTSG, GSTT2, TMTC1, PSMC1, LGMN,
BHLHE41, ATOSB, FGFR1OP2, INTS13, C12orf71, IFI27L1, BMAL2, TM7SF3, SSPN, CYP8B1, TOX4, MED21, MRPS35, C3AR1, WDR25, STK38L, OR5AU1, DLGAP5, RBM25, PTGDR, EML1, FAR2, LOC100506606, PTHLH, DHRS4L2,
SERPINA10, FANCG, CHD8, DIP2A-IT1, RHOJ, OVCH1, HISLA, GPHB5, LINC00955, TEC, FOXM1, SOD3, ERGIC2, GCH1, SEC14L4, NIN, VCP, RNASE1, DIP2A, RNASE4, ANG, TMEM156, SPTLC2, RAB2B, KCNK13,
MANSC4, TESK1, TECPR2, TAMM41, GALNT15, LMCD1, FGF6, NRXN3, LINC00158, EMB, ALDH6A1, SREBF2, ACTBL2, ERH, LOC100128075, LOC100506526, DRICH1, MIR4667, ITPR2, TBPL2, CDKL1, FRMD6-AS1, MAX, STON2, PTTG2,
FNTB, NEMF, RN7SL2, ARF6, MIR4706, ADAM20, SLC39A9, TULP3, MIR495, MIR543, GRIK1, TSHR, CCT8, MIR379, MIR1193, MIR1197, MIR494, MIR411, MIR380, MIR323A, MIR758, MIR299, MIR329-2, MIR329-1, KLF3,
OXNAD1, PLCD1, KRTAP19-8, SEL1L, UCHL1, FRMD6, MIR4309, FOXN3, BRWD1, ITGA9, SCAF4, MIR4708, DSCAM-AS1, BEGAIN, CYYR1, DLEC1, BMP4, MOK, LMNTD1, MAP3K7CL, KLF3-AS1, ADAM20P1, MED6, MIR5580, MRPL39,
CINP, PHF24, MIR4308, MAPK1IP1L, DNAJB5, ADAM21, ANKRD9, LINC00312, NEFH, TCL1A, RASSF8, DYRK4, MIR155HG, LOC100506321, TDP1, MIR1185-2, EDDM3A, USP16, LINC00189, MIR544A, MIR889, MIR539, MIR381, MIR655, MIR487B,
MIR376A2, MIR376A1, MIR376C, MIR376B, MIR300, MIR654, MIR1185-1, RHNO1, LHFPL7, CIMIP2B, MIR155, SNORD56B, LINC00515, SPATA31G1, CWH43, DNAI7, FERMT2, KLHDC2, MIR487A, MIR4504, SIPA1L1, ETFRF1, TMX1, DDX12P, LOC100509553,
RHOH, LARGE-AS1, LOC728715, MIR3910-1, MIR3910-2, CCDC174, RNASE10, ZNF839, L2HGDH, IRAG2, LGALS3, GABPA, TLR10, BRD1, LIMCH1, JAM2, TLR1, SYNJ2BP-COX16, LINC01311, SLC25A1, SMTN, SYNJ2BP, DMAC2L, GNAZ, SOCS4,
EXOC3L4, SYT16, MIR485, MIR134, MIR668, MIR382, MIR323B, YWHAH-AS1, ATP5PF, CDC42BPB, APP, VILL, YWHAH, ESS2, MIR154, MIR496, MIR574, ARMH4, MIR409, MIR410, MIR369, MIR541, MIR412, MIR377, RN7SL1,
CCKAR, RPS29, BACH1, PPP2R5C, VIPR1, LRR1, PARP8, OR10G2, LOC100652925, SPTSSA, SERPIND1, GRIK1-AS2, RASSF8-AS1, MIR656, AKAP3, TSSK2, PI4KA, POLE2, KLHDC1, LOC145474, NDUFA9, CCDC91, PTGER2, LOC100287592, RUSC2,
PHF21B, LOC90834, GRIK1-AS1, DNAAF2, MGAT2, RPL36AL, DDHD1, RNF212B, EAPP, CLTCL1, BCAT1, GZMA, SELENOM, INPP5J, PLA2G3, ISL1, TLR6, ADAMTS1, DSTNP4, PELI2, LINC02909, RWDD2B, HEMK2, DSCAM-IT1, COX16,
EDDM3B, LOC642366, EFS, CCNO, OR6S1, PSMA6, NECAP1, MIA2, GOLGA5, GTF2A1, SNORA79, SEC14L6, ACAA1, GSC2, SNX18, CDC20B, FOXN3-AS1, MIR4710, ADAM6, FAM30A, CRTAP, ESM1, GSTT4, LINC00895, GSTTP2,
LOC391322, GSTT1, PNN, LOC100133461, CRKL, SNAP29, LOC645177, KRAS, GZMK, DICER1-AS1, KTN1, NPAS3, IGLL1, MIR370, SLC35F4, SOS2, KDM5A, LINC00477, EIF2S1, MIR4302, SMU1, RGS12, RNASE12, LINC00113, MEG9,
OTUB2, KTN1-AS1, BORCS5, RTN1, MCIDAS, COA8, OSBPL10-AS1, ZFYVE21, XRCC3, KLC1, BAG5, RNASE11, GPX8, MIR449C, MIR449B, MIR449A, MOCS2, EFCAB11, MIR33A, LOC257396, WDHD1, TXNDC16, RNU1-27P, ZSWIM6, MIR3928,
PGCKA1, NSUN7, KREMEN1, ERC1, ADAM21P1, TRAPPC6B, RELL1, TMEM191A, SLC6A6, PHOX2B
